Structure: rhombomere 4 neural crest
Species: Mus musculus
Database: Alliance of Genome Resources curated wild-type expression
Identifier: EMAPA:16304
Parent terms: is a rhombomere neural crest; part of rhombomere 4 neural fold
Aspect: anatomical structure

Genes expressed here (2):
- Olfm1 (olfactomedin 1): (TS13, RNA in situ) PMID:12385760
- Crabp2 (cellular retinoic acid binding protein II): (TS13, RNA in situ) PMID:1333403
